# TG(18:1(11Z)/18:2(9Z,12Z)/20:5(5Z,8Z,11Z,14Z,17Z))

Organism: Homo sapiens
Source: Harmonizome dataset HMDB Metabolites of Enzymes
Set type: metabolite
Association: protein-metabolite associations by manual literature curation
Measurement: association by literature curation

Genes (34):
- APOA5 (apolipoprotein A5)
- LIPE (lipase E, hormone sensitive type)
- MTTP (microsomal triglyceride transfer protein)
- PLB1 (phospholipase B1)
- LIPF (lipase F, gastric type)
- SLC27A1 (solute carrier family 27 member 1)
- MGLL (monoglyceride lipase)
- CEL (carboxyl ester lipase)
- MOGAT1 (monoacylglycerol O-acyltransferase 1)
- LIPG (lipase G, endothelial type)
- DGAT2 (diacylglycerol O-acyltransferase 2)
- PNLIP (pancreatic lipase)
- P4HB (prolyl 4-hydroxylase subunit beta)
- APOA4 (apolipoprotein A4)
- CD36 (CD36 molecule (CD36 blood group))
- APOB (apolipoprotein B)
- LIPA (lipase A, lysosomal acid type)
- MOGAT2 (monoacylglycerol O-acyltransferase 2)
- CPT1B (carnitine palmitoyltransferase 1B)
- PNPLA4 (patatin like domain 4, phospholipase and triacylglycerol lipase)
- CPT1A (carnitine palmitoyltransferase 1A)
- DGAT1 (diacylglycerol O-acyltransferase 1)
- PNLIPRP2 (pancreatic lipase related protein 2 (gene/pseudogene))
- LPL (lipoprotein lipase)
- MOGAT3 (monoacylglycerol O-acyltransferase 3)
- CES1 (carboxylesterase 1)
- PNPLA3 (patatin like domain 3, 1-acylglycerol-3-phosphate O-acyltransferase)
- APOC3 (apolipoprotein C3)
- PNLIPRP1 (pancreatic lipase related protein 1)
- CPT2 (carnitine palmitoyltransferase 2)
- LIPC (lipase C, hepatic type)
- APOE (apolipoprotein E)
- CETP (cholesteryl ester transfer protein)
- APOA1 (apolipoprotein A1)

Link: http://www.hmdb.ca/metabolites/HMDB49404
